Organism: Canis lupus familiaris
Source: Gene Ontology annotations
Aspect: biological process
Evidence codes: IEA electronic annotation

Genes annotated directly (1):
- KIAA0753 (KIAA0753): involved in, IEA

Further genes annotated to more specific terms (15):
- C2CD3 (C2 domain containing 3 centriole elongation regulator)
- CCDC14 (coiled-coil domain containing 14)
- CEP131 (centrosomal protein 131)
- CEP250 (centrosomal protein 250)
- CEP350 (centrosomal protein 350)
- CEP78 (centrosomal protein 78)
- HOOK3 (hook microtubule tethering protein 3)
- LRRC45 (leucine rich repeat containing 45)
- NUDCD3 (NudC domain containing 3)
- PCM1 (pericentriolar material 1)
- PIBF1 (progesterone immunomodulatory binding factor 1)
- SEH1L (SEH1 like nucleoporin)
- SPAG5 (sperm associated antigen 5)
- STIL (STIL centriolar assembly protein)
- STK3 (serine/threonine kinase 3)

GO term: protein localization to microtubule organizing center
A process in which a protein is transported to, or maintained in, a location within a microtubule organizing center.
Identifier: GO:1905508
Synonyms: protein localisation in microtubule organizing center; protein localisation to microtubule organizing center; protein localization in microtubule organizing center
Parent terms: is a protein localization to microtubule cytoskeleton
Child terms with annotated genes: protein localization to centrosome (16)
